Organism: Homo sapiens
Source: Gene Ontology annotations
Aspect: biological process
Evidence codes: IBA biological aspect of ancestor; IDA direct assay; IEA electronic annotation; IGI genetic interaction; IMP mutant phenotype; ISS sequence or structural similarity; NAS non-traceable author statement

Genes annotated directly (12):
- PDZK1IP1 (PDZK1 interacting protein 1): involved in, IDA PMID:37217492
- DHRS7C (dehydrogenase/reductase 7C): involved in, ISS; IEA
- SLC5A2 (solute carrier family 5 member 2): involved in, IDA (has input D-glucose; has target start location external side of plasma membrane; has target end location cytoplasmic side of membrane) PMID:20980548; IDA PMID:37217492; IBA
- SLC2A1 (solute carrier family 2 member 1): involved in, IMP (has input 3-O-methyl-D-glucose; occurs in erythrocyte) PMID:10227690; IMP (occurs in erythrocyte; has input 3-O-methyl-D-glucose) PMID:1714544; IGI with SLC2A3, SLC5A1 (has input 2-deoxy-D-glucose; part of transport across blood-brain barrier; occurs in brain microvascular endothelial cell) PMID:23975336; IMP (occurs in brain microvascular endothelial cell) PMID:28993322; 2 more
- RAB4B (RAB4B, member RAS oncogene family): involved in, IMP PMID:19590752
- SLC5A1 (solute carrier family 5 member 1): involved in, IDA (has input D-glucose; has target start location external side of plasma membrane; has target end location cytoplasmic side of membrane) PMID:20980548; IGI with SLC2A1, SLC2A3 (has input 2-deoxy-D-glucose; part of transport across blood-brain barrier; occurs in brain microvascular endothelial cell) PMID:23975336; IDA (has target start location external side of plasma membrane; has target end location cytoplasmic side of membrane) PMID:26945065; IBA
- ACACB (acetyl-CoA carboxylase beta): involved in, IEA
- SLC2A3 (solute carrier family 2 member 3): involved in, IGI with SLC2A1, SLC5A1 (has input 2-deoxy-D-glucose; part of transport across blood-brain barrier; occurs in brain microvascular endothelial cell) PMID:23975336; IBA
- SLC2A10 (solute carrier family 2 member 10): involved in, IDA (has input 2-deoxy-D-glucose) PMID:11592815
- HNF1A (HNF1 homeobox A): involved in, IMP PMID:11269503; IEA
- SLC60A2 (solute carrier family 60 member 2): involved in, ISS
- SLC2A4 (solute carrier family 2 member 4): involved in, NAS PMID:11742412; IBA; IEA

Genes annotated directly: involved in, IBA (7):
SLC2A11, SLC2A14, SLC2A2, SLC2A5, SLC2A7, SLC2A9, SLC5A4

Complexes and other annotated entities (1):
- SGLT2-MAP17 glucose cotransporter complex: involved in, IDA PMID:37217492

Further genes annotated to more specific terms (4):
SLC27A4, TRARG1, ZDHHC7, SLC27A1

GO term: D-glucose import across plasma membrane
The directed movement of D-glucose from outside of a cell, across the plasma membrane and into the cytosol.
Identifier: GO:0098708
Synonyms: glucose import across plasma membrane; glucose import into cell
Parent terms: is a hexose import across plasma membrane; is a D-glucose transmembrane transport
Child terms with annotated genes: glucose import in response to insulin stimulus (5)
